GO term: GABA-ergic synapse
Species: Macaca mulatta
Database: Gene Ontology annotations
Description: A synapse that uses GABA as a neurotransmitter. These synapses are typically inhibitory.
Identifier: GO:0098982
Parent terms: is a synapse
Aspect: cellular component
Evidence codes: IBA biological aspect of ancestor; IDA direct assay; IEA electronic annotation

Genes annotated directly (5):
- ATP2B2 (ATPase plasma membrane Ca2+ transporting 2): located in, IEA | is active in, IEA
- ATP2B3 (ATPase plasma membrane Ca2+ transporting 3): located in, IEA | is active in, IEA
- CHRM1 (cholinergic receptor muscarinic 1): is active in, IDA (part of cerebral cortex) PMID:32197063
- GABBR1 (gamma-aminobutyric acid type B receptor subunit 1): is active in, IDA (part of globus pallidus) PMID:15749345; IEA
- SLITRK3 (SLIT and NTRK like family member 3): is active in, IBA; IEA | located in, IEA

Genes annotated directly: is active in, IEA (57):
ABHD6, ACAN, AP3M2, CACNA2D1, CACNA2D3, CALB1, CLCN3, CNR1, CNRIP1, CNTN5, CNTNAP4, CSPG5, CTBP2, DAG1, DISC1, DRD2, ERBB4, FGF22, FGF7, GABARAP, GABRA1, GABRA2, GABRA3, GABRG2, GABRG3,
GAD1, GLRA2, GNAO1, GRID1, GUCY1A1, INSYN1, KCND2, KCND3, KIF2A, LAMP5, LHFPL4, LRFN4, LRRTM1, LRRTM2, MDGA1, MKLN1, NLGN4X, NPY5R, OPRM1, PCDH17, PIK3C3, PLCB1, PRAF2, SEMA4D, SEMA7A,
SLC6A1, SLC6A6, SLITRK2, SST, SV2A, TRIM72, TRPV1

Genes annotated directly: is active in, IBA (7):
- ARHGEF9 (Cdc42 guanine nucleotide exchange factor 9)
- GABRP (gamma-aminobutyric acid type A receptor subunit pi)
- GABRQ (gamma-aminobutyric acid type A receptor subunit theta)
- GABRR2 (gamma-aminobutyric acid type A receptor subunit rho2)
- NXPH2 (neurexophilin 2)
- NXPH3 (neurexophilin 3)
- PCLO (piccolo presynaptic cytomatrix protein)

Genes annotated directly: located in, IEA (5):
GLRB, CBLN4, NLGN2, SLC4A10, IGSF9B

Genes annotated directly: is active in, IBA; IEA (11):
- GABRB2 (gamma-aminobutyric acid type A receptor subunit beta2)
- GABRR3 (gamma-aminobutyric acid type A receptor subunit rho3)
- NXPH1 (neurexophilin 1)
- LRFN5 (leucine rich repeat and fibronectin type III domain containing 5)
- PTPRO (protein tyrosine phosphatase receptor type O)
- BSN (bassoon presynaptic cytomatrix protein)
- NXPH4 (neurexophilin 4)
- GABRB3 (gamma-aminobutyric acid type A receptor subunit beta3)
- GABRR1 (gamma-aminobutyric acid type A receptor subunit rho1)
- GABRB1 (gamma-aminobutyric acid type A receptor subunit beta1)
- GABRD (gamma-aminobutyric acid type A receptor subunit delta)
